Disease: Skin/Hair/Eye Pigmentation, Variation In, 8
Species: Rattus norvegicus
Database: Rat Genome Database disease ontology annotations
Identifier: DOID:9006853
Synonyms: IRF4-RELATED CONDITION; Shep8; Skin-Hair-Eye Pigmentation 8, Freckling
Parent terms: is a pigmentation disease; is a Skin Abnormalities
Evidence codes: ISO sequence orthology

Genes annotated directly (1):
- Irf4 (interferon regulatory factor 4): ISO from OMIM; ISO from ClinVar PMID:25741868
